Organism: Caenorhabditis elegans
Source: WormEnrichr library Coexpression Predicted GO Biological Process 2018
Set type: genes predicted for the term from their co-expression with genes already linked to it

Genes (103):
- aatf-1 (Protein BFR2)
- acin-1 (SAP domain-containing protein)
- apc-11 (Anaphase-promoting complex subunit 11)
- arx-7 (Actin-related protein 2/3 complex subunit 5)
- B0024.11 (Putative pseudouridine synthase B0024.11)
- bop-1 (Ribosome biogenesis protein BOP1 homolog)
- brc-1 (Breast cancer type 1 susceptibility protein homolog;RING-type E3 ubiquitin transferase BRCA1)
- bud-31 (Protein BUD31 homolog)
- C18A3.3 (putative rRNA-processing protein EBP2 homolog)
- C43E11.9 (60S ribosome subunit biogenesis protein NIP7 homolog)
- C47G2.3 (Mitochondrial import inner membrane translocase subunit tim-22)
- cec-4 (Chromo domain-containing protein cec-4)
- chaf-1 (Chromatin assembly factor 1 subunit A dimerization domain-containing protein)
- chk-1 (Serine/threonine-protein kinase chk-1)
- cir-1 (CBF1-interacting co-repressor CIR N-terminal domain-containing protein)
- cpf-2 (RRM domain-containing protein)
- crn-1 (Flap endonuclease 1)
- csc-1 (Chromosome segregation and cytokinesis defective protein 1)
- csn-5 (COP9 signalosome complex subunit 5)
- cup-2 (Derlin-1)
- cyk-4 (Rac GTPase-activating protein 1)
- cyn-10 (Peptidyl-prolyl cis-trans isomerase 10)
- cyn-13 (Peptidyl-prolyl cis-trans isomerase;Peptidyl-prolyl cis-trans isomerase E)
- dao-5 (Nucleolar protein dao-5)
- dxbp-1 (DNA/RNA-binding protein Kin17 WH-like domain-containing protein)
- eif-6 (Eukaryotic translation initiation factor 6)
- ekl-4 (DNA methyltransferase 1-associated protein 1)
- eme-1 (Crossover junction endonuclease MUS81;ERCC4 domain-containing protein)
- emg-1 (Ribosomal RNA small subunit methyltransferase nep-1)
- F29A7.6 (Protein F29A7.6)
- F33H2.3 (Acidic leucine-rich nuclear phosphoprotein 32-related protein 1)
- F53E10.6 (RRP15-like protein)
- F54E7.9 (N-terminal methionine N(alpha)-acetyltransferase NatE)
- F56B3.11 (Mitochondrial import inner membrane translocase subunit Tim21;TIM21-like protein, mitochondrial)
- frg-1 (Protein FRG1 homolog)
- garr-1 (putative H/ACA ribonucleoprotein complex subunit 1-like protein)
- hel-1 (Spliceosome RNA helicase DDX39B homolog)
- his-72 (Histone H3.3 type 2)
- hmg-1.1 (HMG box domain-containing protein)
- hpl-2 (Chromobox protein homolog hpl-2)
- ife-2 (Eukaryotic translation initiation factor 4E-2)
- JC8.4 (CMP/dCMP-type deaminase domain-containing protein)
- knl-3 (Kinetochore NuLl)
- lpd-6 (Brix domain-containing protein)
- lsm-1 (U6 snRNA-associated Sm-like protein LSm1)
- lsm-4 (putative U6 snRNA-associated Sm-like protein LSm4)
- lsm-5 (U6 snRNA-associated Sm-like protein LSm5)
- mdt-18 (Mediator of RNA polymerase II transcription subunit 18)
- mog-2 (putative U2 small nuclear ribonucleoprotein A')
- mog-3 (Pre-mRNA-splicing factor CWC25 homolog)
- mrpl-20 (Mitochondrial Ribosomal Protein, Large)
- mrps-16 (Small ribosomal subunit protein bS16m)
- nst-1 (Guanine nucleotide-binding protein-like 3 homolog)
- par-2 (RING-type domain-containing protein)
- pdr-1 (E3 ubiquitin-protein ligase parkin;RBR-type E3 ubiquitin transferase;Ubiquitin-like domain-containing protein)
- pmlr-1 (FHA domain-containing protein)
- pola-1 (DNA polymerase)
- popl-4 (Ribonuclease P protein subunit p29)
- pro-1 (Pre-rRNA-processing protein pro-1)
- pro-2 (Nucleolar complex protein 2 homolog)
- prp-40 (Pre-mRNA-processing factor 40 homolog B;WW domain-containing protein ZK1098.1)
- R04A9.7 (Non-specific serine/threonine protein kinase)
- rib-1 (Exostosin-1 homolog)
- riok-2 (Serine/threonine-protein kinase RIO2)
- rnp-2 (RRM domain-containing protein)
- rnp-3 (RRM domain-containing protein)
- rnp-4 (RNA-binding protein rnp-4)
- rnp-5 (RRM domain-containing protein)
- rnp-7 (U1 small nuclear ribonucleoprotein 70 kDa)
- rpb-7 (DNA-directed RNA polymerase II subunit RPB7)
- rrsr-1 (Ribosome biogenesis regulatory protein homolog)
- rsp-2 (putative splicing factor, arginine/serine-rich 2)
- rsp-4 (putative splicing factor, arginine/serine-rich 4)
- rsp-5 (putative splicing factor, arginine/serine-rich 5)
- rsp-6 (putative splicing factor, arginine/serine-rich 6)
- rsp-8 (RNA-binding protein;RRM domain-containing protein)
- sftb-2 (PSP proline-rich domain-containing protein)
- sld-5 (DNA replication complex GINS protein SLD5;DNA replication complex GINS protein SLD5 C-terminal domain-containing protein)
- sluh-7 (Pre-mRNA-splicing factor SLU7)
- smu-2 (Smu-2 suppressor of mec-8 and unc-52 protein)
- snfc-5 (SWI/SNF Subunit INI1 DNA binding domain-containing protein)
- snr-1 (Small nuclear ribonucleoprotein Sm D3)
- snr-3 (Sm domain-containing protein;putative small nuclear ribonucleoprotein Sm D1)
- snr-5 (putative small nuclear ribonucleoprotein F)
- snrp-3 (U1 small nuclear ribonucleoprotein C)
- snu-13 (Small nuclear ribonucleoprotein associated homolog 13)
- swsn-2.2 (SWI/SNF chromatin-remodeling accessory subunit 2)
- syx-4 (Putative syntaxin-4)
- T22H9.1 (rRNA biogenesis protein RRP36)
- taf-6.1 (TAF (TBP-associated transcription factor) family;TAF6 C-terminal HEAT repeat domain-containing protein;Transcription initiation factor TFIID subunit 6)
- tdp-1 (Tar DNA-binding protein homolog 1)
- tipn-1 (Protein TIPIN homolog)
- top-1 (DNA topoisomerase 1)
- uaf-2 (RNA-binding protein;Splicing factor U2AF 35 kDa subunit)
- ubc-19 (UBC core domain-containing protein)
- vps-2 (Charged multivesicular body protein 2a)
- wdr-46 (WD repeat-containing protein 46)
- xnp-1 (Transcriptional regulator ATRX homolog)
- Y17G7B.18 (putative RNA methyltransferase Y17G7B.18)
- Y54E10A.10 (Ribosome production factor 2 homolog)
- Y61A9LA.10 (Bms1-type G domain-containing protein)
- ZK1127.4 (Protein BCCIP homolog)
- ZK1127.5 (putative RNA 3'-terminal phosphate cyclase-like protein)

Gene list: rRNA modification (GO:0000154)
